# cellular response to cGMP

Organism: Mus musculus
Source: Gene Ontology annotations
Aspect: biological process
Evidence codes: IEA electronic annotation; IMP mutant phenotype; ISO sequence orthology; ISS sequence or structural similarity

Any process that results in a change in state or activity of a cell (in terms of movement, secretion, enzyme production, gene expression, etc.) as a result of a cGMP (cyclic GMP, guanosine 3',5'-cyclophosphate) stimulus.

Genes annotated directly (7):
- Hcn2 (hyperpolarization-activated, cyclic nucleotide-gated K+ 2): involved in, IEA; ISO
- Hcn4 (hyperpolarization-activated, cyclic nucleotide-gated K+ 4): involved in, IEA; ISO
- Npr2 (natriuretic peptide receptor 2): involved in, IMP PMID:26522847
- Pde2a (phosphodiesterase 2A, cGMP-stimulated): involved in, ISS; ISO
- Pde3a (phosphodiesterase 3A, cGMP inhibited): involved in, IEA; ISO
- Rapgef2 (Rap guanine nucleotide exchange factor (GEF) 2): involved in, ISS; IEA; ISO
- Slc6a4 (solute carrier family 6 (neurotransmitter transporter, serotonin), member 4): involved in, ISO; IEA

Identifier: GO:0071321
Synonyms: cellular response to 3',5' cGMP; cellular response to 3',5'-cGMP; cellular response to cyclic GMP; cellular response to guanosine 3',5'-cyclophosphate
Parent terms: is a response to cGMP; is a cellular response to nitrogen compound; is a cellular response to oxygen-containing compound
